# regulation of nuclear-transcribed mRNA poly(A) tail shortening

Organism: Arabidopsis thaliana
Source: Gene Ontology annotations
Aspect: biological process
Evidence codes: IDA direct assay

Any process that modulates the frequency, rate or extent of poly(A) tail shortening of a nuclear-transcribed mRNA. Poly(A) tail shortening is the decrease in length of the poly(A) tail of an mRNA from full length to an oligo(A) length.

Genes annotated directly (2):
- PAB2 (poly(A) binding protein 2): involved in, IDA PMID:10849337
- PAB3 (poly(A) binding protein 3): involved in, IDA PMID:14624004

Identifier: GO:0060211
Parent terms: is a regulation of mRNA catabolic process
Regulates: regulates nuclear-transcribed mRNA poly(A) tail shortening
